Organism: Homo sapiens
Source: Harmonizome dataset NURSA Protein Complexes
Set type: protein complex
Association: protein-protein complex associations by identification of protein in complex recovered using IP-MS
Measurement: protein complex by immuno-precipitation followed by mass spectrometry

Genes (70):
UGDH, HSPA2, MAP4, INPPL1, OCRL, IGFBP3, C4B, HPX, HSPB1, PIGG, TUBB6, RUVBL2, OSBPL3, NDRG1, PLD5, KCNRG, NUMA1, HSPA8, HSPA5, MTM1, DCD, PANX3, TCOF1, ARHGEF5, ARMC7,
TRAPPC8, PPP2R3C, PARD3B, HSPA1B, TUBA3E, RPLP2, UBAP2L, PLEC, CHTF18, BTBD7, SH3GL1, PPP1R12A, MAPKBP1, TUBB2A, IPO11, PLRG1, MATR3, LMNA, EHHADH, CEP43, KIF1C, STRAP, VIM, GEMIN5, HSPA6,
ARL1, MKI67, CEP350, TOP2A, TUBB, TUBA1C, DSG1, TLE3, EEF1A2, DDX17, TUBB4B, RUVBL1, FLNA, PRDX1, TNR, B3GLCT, HSP90AB1, HNRNPK, PPP2R1A, RIF1

Gene list: BL6925 (FGFR1OP)
